# Townes-Brocks syndrome

Organism: Homo sapiens
Source: GenCC gene-disease validity submissions

Genes (2):
- SALL1 (spalt like transcription factor 1): supportive (autosomal dominant, Orphanet) PMID:20301618
- DACT1 (dishevelled binding antagonist of beta catenin 1): supportive (autosomal dominant, Orphanet) PMID:28054444

Identifier: MONDO:0007142
